# Klf15 (Kruppel-like factor 15)

Organism: Drosophila melanogaster
Source: GTRD 18.06
Method: at least one ChIP-seq meta-cluster of the factor in the promoter, -1000 to +100 bp from the transcription start site

Bound genes (1253):
140up, AANATL7, Abi, Abl, Ac13E, Ac78C, Acat1, Acbp1, Acsf2, Act5C, Ada3, Adck1, Adh, Adhr, Adk2, Aef1, AGO1, alc, Alg3, Alh, alien, Alp12, alpha-Catr, alphaCOP, alphaTub84B,
Als2, amon, AMPdeam, Amun, anchor, APP-BP1, Aptx, aralar1, Arglu1, Arl1, Arp3, Arp53D, Art3, aru, AsnS, ASPP, asRNA:CR43257, asRNA:CR43470, asRNA:CR43481, asRNA:CR44429, asRNA:CR44512, asRNA:CR44892, asRNA:CR45804, asRNA:CR45908, asRNA:CR45928,
asRNA:CR45999, Atat, Atet, Atf3, Atg2, Atg7, ATPsynF, aurA, ball, Bap60, barc, bark, bbg, BBIP1, bbx, BCAS2, bcd, Bdp1, bel, ben, beta-PheRS, betaggt-I, betaTub56D, bgcn, bigmax,
bin3, blw, Boot, BORCS6, bowl, brat, Brca2, Brf, brk, brm, brun, brwl, bs, Btk, Bub3, Bulli, bun, bves, by, C1GalTA, cact, CAH3, CalpB, caly, CAP,
Cap-D2, CBP, CCHa1-R, CCT8, Ccz1, Cdc16, Cdk4, Cds, ced-6, CenG1A, CG10026, CG10147, CG10165, CG10214, CG10237, CG10274, CG10353, CG10375, CG10413, CG10418, CG10435, CG10555, CG10600, CG10628, CG10694,
CG1074, CG10747, CG10802, CG10804, CG10859, CG10898, CG10931, CG10947, CG10984, CG1105, CG11151, CG11247, CG11248, CG11267, CG11309, CG11357, CG11362, CG1142, CG11597, CG11723, CG11779, CG11857, CG11858, CG11975, CG12093,
CG12096, CG12118, CG12194, CG1227, CG12299, CG12316, CG12480, CG12643, CG1275, CG12851, CG12935, CG13016, CG13018, CG13038, CG13058, CG13085, CG13088, CG1309, CG13097, CG13101, CG13390, CG13501, CG13531, CG13631, CG13807,
CG13876, CG13896, CG13919, CG13921, CG13933, CG13994, CG14100, CG14285, CG14286, CG14314, CG14352, CG14434, CG14610, CG14636, CG14645, CG14711, CG14762, CG14882, CG14965, CG14968, CG15011, CG15111, CG15118, CG15120, CG15141,
CG15237, CG15387, CG15390, CG15784, CG1602, CG1607, CG1620, CG1635, CG1662, CG16787, CG16903, CG17075, CG17129, CG17221, CG17260, CG17271, CG17294, CG17726, CG1774, CG17778, CG1785, CG17896, CG1792, CG17982, CG18128,
CG1827, CG18476, CG18480, CG18549, CG18622, CG18661, CG18809, CG1888, CG1907, CG1943, CG1965, CG2003, CG2004, CG2211, CG2246, CG2258, CG2519, CG2614, CG2656, CG2698, CG2790, CG2921, CG2931, CG2993, CG30010,
CG3009, CG30122, CG3032, CG30349, CG30373, CG30411, CG30427, CG3085, CG3104, CG31145, CG31174, CG31224, CG31368, CG31431, CG3165, CG31789, CG31808, CG31855, CG31886, CG32022, CG32075, CG32085, CG32115, CG32137, CG32176,
CG32243, CG32264, CG32267, CG32276, CG32448, CG3253, CG32767, CG32808, CG3281, CG32856, CG33116, CG33155, CG33169, CG33170, CG33229, CG33331, CG33332, CG3348, CG33695, CG33792, CG33932, CG34038, CG34056, CG34117, CG34140,
CG34150, CG34195, CG34213, CG34290, CG3437, CG3548, CG3552, CG3587, CG3588, CG3609, CG3625, CG3651, CG3698, CG3760, CG3776, CG3788, CG3792, CG3847, CG3857, CG3902, CG3919, CG4042, CG4049, CG4101, CG42245,
CG42260, CG42353, CG42360, CG42361, CG42379, CG42380, CG42381, CG42382, CG42564, CG42671, CG42699, CG42788, CG42837, CG4291, CG4294, CG4297, CG43102, CG43163, CG43293, CG43295, CG43345, CG43346, CG4338, CG43390, CG43736,
CG44286, CG44569, CG44838, CG4496, CG4497, CG45064, CG45065, CG45101, CG4558, CG4586, CG4592, CG4593, CG4612, CG4619, CG4658, CG4707, CG4743, CG4820, CG4829, CG4860, CG4887, CG4927, CG5065, CG5096, CG5098,
CG5112, CG5114, CG5131, CG5180, CG5254, CG5335, CG5535, CG5554, CG5611, CG5757, CG5805, CG5815, CG5846, CG5946, CG5953, CG5973, CG6005, CG6204, CG6345, CG6415, CG6511, CG6565, CG6693, CG6785, CG6928,
CG6962, CG6966, CG7006, CG7029, CG7071, CG7099, CG7110, CG7130, CG7148, CG7183, CG7220, CG7231, CG7300, CG7328, CG7369, CG7377, CG7379, CG7386, CG7536, CG7565, CG7601, CG7632, CG7639, CG7668, CG7694,
CG7737, CG7744, CG7768, CG7789, CG7806, CG7810, CG7841, CG7849, CG7943, CG7950, CG7988, CG8004, CG8034, CG8036, CG8067, CG8079, CG8132, CG8135, CG8187, CG8188, CG8298, CG8306, CG8319, CG8320, CG8353,
CG8360, CG8372, CG8389, CG8490, CG8765, CG8788, CG8841, CG8858, CG8908, CG9004, CG9147, CG9356, CG9399, CG9427, CG9471, CG9641, CG9743, CG9776, CG9890, CG9921, CG9922, CG9992, Charon, chb, CheA56a,
chif, CHMP2B, chn, Chro, Cht11, Cht7, CIA30, Ciao1, cindr, cm, cnc, CngA, cnir, cnn, cold, conv, Coq3, Coq4, Coq7, corolla, COX5A, COX6B, COX7B, Cp190, cpo,
CR15345, CRAT, Csl4, CstF64, Ctf4, Ctl2, Ctr9, cu, Cyp6u1, Cyt-c1L, D19A, D19B, Daao1, deltaCOP, Dg, Dh31-R, DhpD, Dic1, didum, DIP2, dlg1, Dll, dmt, dnc, Doa,
Dp, Dp1, dpa, DPCoAC, Dph1, Dph4, Dpit47, Dpp10, dpr14, dpr20, Drat, dre4, Drip, drn, Drp1, Dsp1, Dtwd2, DUBAI, dup, Dus2, Dus3, Dys, Dysb, E(var)3-9, E23,
ed, eEF1gamma, eIF1, eIF2A, eIF2Bbeta, eIF3a, eIF3c, eIF6, Eip75B, elav, elm, EloA, EloB, Elp5, Elp6, EMC6, Eno, Ent2, Eogt, Epp, Ercc1, Etfb, Ets96B, Faf2, fax,
FBgn0001974, FBgn0014002, FBgn0026370, FBgn0028336, FBgn0033356, FBgn0035416, FBgn0036999, FBgn0037010, FBgn0037636, FBgn0051713, FBgn0052226, FBgn0053199, FBgn0086031, FBgn0259234, FBgn0259700, FBgn0259704, FBgn0259705, FBgn0260441, FBgn0261014, FBgn0264816, FBgn0265180, FBgn0265191, Fbw5, Fbxl4, Fem-1,
Fer1HCH, Fer2LCH, Fhos, Fib, Fkbp14, fkh, fliI, fok, for, fray, frc, fs(1)h, fsd, Fsn, Fur1, fws, gammaSnap1, Gapdh2, garz, GatA, gb, Gbeta76C, gce, GCS2beta, Gdap2,
GIIIspla2, GILT2, gish, Gk1, GlcAT-S, GlcT, glo, Glyp, Gmd, Gmppa, Gnpat, goe, Gorab, Gp150, Gpdh1, Gprk2, Grip71, gro, Gs2, GstE13, gw, Hacd2, Hacl, Hakai, Hat1,
hdm, Hem, HemK2, heph, HERC2, Herp, Hex-A, Hexo2, hid, His2Av, Hmbs, HmgZ, Hmt4-20, Hmu, Hpf1, hpo, HPS1, Hr96, Hrd3, Hs2st, Hs3st-A, Hsp26, Hsp27, Hsp68, Hsp83,
htk, Ide, Idh3b, Idh3g, IleRS, imd, inc, Ing5, Ino80, InR, IntS10, IntS11, IntS9, Inx7, Ip259, Ip6k, Ipk2, Irbp18, Ire1, jar, Jarid2, JMJD6, Jwa, Kah, Kank,
Karl, Karybeta3, Kdsr, Keap1, klar, Klc, Kmn2, kraken, l(1)G0320, l(2)gd1, l(2)k09848, l(3)04053, l(3)72Dn, l(3)L1231, l(3)psg2, lama, Lamtor3, larp, Ldh, Lectin-galC1, lili, lin, Lip4, Liprin-beta, Lipt1,
Lk6, lncRNA:CR30055, lncRNA:CR31044, lncRNA:CR31840, lncRNA:CR32660, lncRNA:CR33218, lncRNA:CR34335, lncRNA:CR42657, lncRNA:CR42794, lncRNA:CR42862, lncRNA:CR43126, lncRNA:CR43130, lncRNA:CR43287, lncRNA:CR43301, lncRNA:CR43399, lncRNA:CR43626, lncRNA:CR43704, lncRNA:CR43883, lncRNA:CR44092, lncRNA:CR44149, lncRNA:CR44222, lncRNA:CR44339, lncRNA:CR44503, lncRNA:CR44619, lncRNA:CR44651,
lncRNA:CR44761, lncRNA:CR44810, lncRNA:CR44867, lncRNA:CR44895, lncRNA:CR44966, lncRNA:CR45168, lncRNA:CR45321, lncRNA:CR45444, lncRNA:CR45643, lncRNA:CR45650, lncRNA:CR45660, lncRNA:CR45668, lncRNA:CR45808, lncRNA:CR45888, lncRNA:CR45906, lncRNA:CR46036, lncRNA:CR46102, loco, Lon, Lpin, mAcon1, Mad, magu, Mal-A5, MAPk-Ak2,
Mapmodulin, mars, mask, mbc, mbl, MED15, MED27, MED30, MED4, Mef2, MEP-1, Mer, MESR4, Mfe2, MFS10, MFS18, MICAL-like, mir-2493, mir-282, mir-4981, mir-9378, Mkk4, Mkp, mlt, Mnat9,
Mnn1, Mon1, moody, Mppe, mrj, Mrm2, MRP, mRpL23, mRpL24, mRpL34, mRpL41, mRpL53, mRpS10, mRpS2, mRpS23, mrt, msi, msk, Msp300, Mtch, mtd, mthl5, Mtl, mtSSB, Mur2B,
mus301, muskelin, Muted, Mybbp1A, MYPT-75D, mys, Nacalpha, NaCP60E, Nagk, nanos, Naus, NC2alpha, Nct, ND-24, ND-51, ND-ASHI, ND-MWFE, Ndf, nebu, Nedd4, nej, Nelf-E, Nepl19, Nepl20, Neurl4,
NFAT, Nhe3, ninaG, NK7.1, nkd, Nopp140, Nrx-1, Ns2, Nt5a, ntc, Nuak, Nubp2, Nup160, Nup37, Nup98-96, nxf4, Oatp30B, or, orb, org-1, osp, OtopLa, out, oxt, p53,
P58IPK, P5CDh1, P5cr, Pal1, PAN3, papi, PAPLA1, par-6, park, pasi1, Patsas, Pax, pbl, Pbp95, pck, Pde6, pdgy, Pdp, Pdrg1, pds5, Pdss2, Pef, Pex11ab, Pex13, Pfdn6,
Pgi, Pgm1, ph-p, Phs, Phyhd1, Pi3K21B, pico, Piezo, PIG-A, PIG-F, PIG-G, PIG-M, PIG-U, pigs, Pih1D1, pip, Pkc98E, Pld3, pll, plu, PNPase, pod1, PolD2, polo, Polr2B,
Polr2F, Polr2H, Polr2J, Polr3H, Pop2, POSH, PPO3, prage, pre-mod(mdg4)-AB, pre-mod(mdg4)-AD, pre-mod(mdg4)-AE, pre-mod(mdg4)-C, pre-mod(mdg4)-E, pre-mod(mdg4)-U, pre-mod(mdg4)-V, pre-mod(mdg4)-W, pre-mod(mdg4)-X, pre-mod(mdg4)-Y, promL, prtp, psq, Ptpmeg2, PTPMT1, puc, puml,
px, Pyroxd1, pyx, r2d2, Rab39, Rab3GAP1, Rab7, Rab8, RabGGTa, Rad60, RanGAP, RapGAP1, Ras85D, Rbf2, Rbsn-5, rdgC, Rdh1, rdx, Reck, ReepA, Reg-5, Regnase-1, Reph, Reps, Rev1,
Rgl, Rheb, rho-7, RhoBTB, RhoGAP16F, RhoGAP93B, RhoGDI, Rif1, RIOK1, Ripalpha, Rlb1, Rlip, RluA-1, Rme-8, Rnp4F, row, RpL10Ab, RpL11, RpL13A, RpL14, RpL17, RpL18A, RpL19, RpL22, RpL23,
RpL23A, RpL24, RpL26, RpL27, RpL28, RpL29, RpL3, RpL30, RpL32, RpL34a, RpL34b, RpL36, RpL37-1, RpL37A, RpL4, RpL41, RpL7, RpLP0, Rpn5, Rpp14a, Rpp20, RpS10b, RpS14b, RpS15, RpS16,
RpS18, RpS20, RpS21, RpS25, RpS27, RpS27A, RpS28b, RpS29, RpS3A, RpS4, Rrp40, Rrp6, Rs1, Rsbp15, rt, Rtnl1, rumi, Samuel, Sar1, Sarm, sau, sbb, scaRNA:MeU1b-A234, scaRNA:MeU5-C46, SCCRO4,
scny, Sdb, sdk, sds22, sea, Sec3, Sec6, sei, Seipin, SelG, Sema1a, Serinc, SerRS, Sesn, Setd3, Setx, Sfp26Ad, Sgf29, sgg, sgll, Sgt, Shc, shep, shn, shot,
sick, Sin3A, Sk2, skd, SkpA, sky, SLIRP2, sloth1, sloth2, sls, Slu7, sm, SMC1, SMC2, SMC6, Smg5, Smyd3, Snap29, Snapin, Snoo, snoRNA:229, snoRNA:M, snoRNA:Me18S-A425, snoRNA:Me18S-C1096, snoRNA:Me28S-A2113,
snoRNA:Me28S-A774a, snoRNA:Me28S-A774b, snoRNA:Me28S-A982a, snoRNA:Me28S-G2173, snoRNA:Me28S-G3255a, snoRNA:Me28S-G980, snoRNA:Me28S-U2134a, snoRNA:Me28S-U2134b, snoRNA:Or-aca5, snoRNA:Or-CD11a, snoRNA:Or-CD11b, snoRNA:Or-CD11c, snoRNA:Psi18S-1275, snoRNA:Psi18S-1295, snoRNA:Psi18S-920, snoRNA:Psi28S-1175a, snoRNA:Psi28S-1232, snoRNA:Psi28S-2444, snoRNA:Psi28S-2562, snoRNA:Psi28S-2949, snoRNA:Psi28S-3327a, snoRNA:U49:66Da, snoRNA:U49:66Db, snRNA:U6:96Ac, Snx3,
Sod2, Sodh2, Sox14, sp3, Spase22-23, Spec2, spi, spidey, spn-A, Sptr, Sptz, Src64B, Srp14, Sry-delta, Ssl1, SsRbeta, sta, stc, sti, Stt3A, stwl, Su(P), Su(z)12, sub, subdued,
Sugb, SuUR, svr, swa, Syx16, Syx1A, Syx4, t-cup, Taf2, Tailor, tamo, Tango2, tank, Tapdelta, Targ3, Tbcd, Tcs5, Ten-a, Tfb1, TfIIA-L, TfIIA-S, THG, ThrRS, Tina-1, Tmem18,
tmod, Tmx3, Tnpo-SR, Tob, toc, Toll-7, Tom7, Top1, Top2, Top3beta, tou, TppII, Traf6, tral, TRAM, trbd, Trmt6, Trmt61, tRNA:Asp-GTC-1-4, tRNA:Gln-TTG-2-1, tRNA:His-GTG-1-2, tRNA:His-GTG-1-3, tRNA:Met-CAT-1-2, tRNA:Trp-CCA-2-2, tRNA:Tyr-GTA-1-7,
tRNA:Tyr-GTA-1-8, tRNA:Val-TAC-1-1, Trp1, trsn, Try29F, Tsp29Fb, Tsp3A, Tsp42Eg, Tsp42El, Ttc1, tth, TTLL12, tty, twf, tzn, Uba2, Ubr3, Uch-L5, Uck, Ufc1, Ufd4, Ufsp1, Ugalt, Uhg4, unc-119,
unc-5, Unc-76, Unr, Usp12-46, Usp32, Vha16-5, Vha36-1, Vha55, Vps33B, Vps36, Vps50, Vps60, wac, WASp, Wdr24, Wdr37, wrd, wuho, Xbp1, yem, Ykt6, Ype, yps, Z600, Zaf1,
zf30C, Zfrp8, ZnT63C
